Organism: Homo sapiens
Source: DrugCentral

Targets (8):
- GRIN2A (glutamate ionotropic receptor NMDA type subunit 2A): pIC50 5.64; ion channel
- GRIN3A (glutamate ionotropic receptor NMDA type subunit 3A): pIC50 5.64; ion channel
- GRIN1 (glutamate ionotropic receptor NMDA type subunit 1): pIC50 5.26; ion channel
- CYP3A4 (cytochrome P450 family 3 subfamily A member 4): pIC50 4.31; enzyme
- GRIN2D (glutamate ionotropic receptor NMDA type subunit 2D): pIC50 5.64; ion channel
- GRIN2B (glutamate ionotropic receptor NMDA type subunit 2B): pIC50 5.64; ion channel
- GRIN3B (glutamate ionotropic receptor NMDA type subunit 3B): pIC50 5.64; ion channel
- GRIN2C (glutamate ionotropic receptor NMDA type subunit 2C): pIC50 5.34; ion channel

Compound: cycloserine
